NONHSAG018375
Homo sapiens, miEAA, NPInter mature

microRNAs (8):
hsa-miR-130a-3p hsa-miR-130b-3p hsa-miR-212-5p hsa-miR-301a-3p hsa-miR-301b-3p hsa-miR-3666 hsa-miR-4295 hsa-miR-454-3p
